# Variola virus hypothetical protein (gene: F4R)

Organism: Homo sapiens
Source: Enrichr library Virus-Host PPI P-HIPSTer 2020
Set type: human proteins that interact, or are predicted to interact, with a virus or viral protein
Resource: http://phipster.org/

Genes (65):
ACTN1, ACTN2, APLNR, APP, BAG3, BRCA1, CREBBP, CTNNB1, CUL1, CUL3, DUXA, DYNC1H1, EP300, EZR, FGG, GALNT5, GRB2, GRK2, HGS, HOMEZ, HOXD1, HSD11B1L, HSPA8, HSPA9, MAX,
MEIS1, MEIS3, MEIS3P1, MSANTD2, MTSS2, P08107, PAICS, PIK3R1, PRRX1, PRRX2, PSMD4, PTK2, RAB23, RAB27A, RAB27B, RAD23B, RALA, RUVBL2, SFN, SHROOM1, SLC26A3, SPART, SPAST, SPINK5, SRC,
STAT3, TLN1, TPM1, TPM3, TRIM28, UBC, UBD, USF3, VARS1, YWHAB, YWHAE, YWHAG, YWHAH, YWHAQ, YWHAZ
